Organism: Rattus norvegicus
Source: PathWhiz, Enrichment Map gene sets
Note: members projected from human orthologs

Genes (34):
- Ada (adenosine deaminase)
- Adcy2 (adenylate cyclase 2)
- Adsl (adenylosuccinate lyase)
- Adss2 (adenylosuccinate synthase 2)
- Ampd1 (adenosine monophosphate deaminase 1)
- Aprt (adenine phosphoribosyl transferase)
- Atad1 (ATPase family, AAA domain containing 1)
- Atic (5-aminoimidazole-4-carboxamide ribonucleotide formyltransferase/IMP cyclohydrolase)
- Dguok (deoxyguanosine kinase)
- Entpd5 (ectonucleoside triphosphate diphosphohydrolase 5)
- Entpd8 (ectonucleoside triphosphate diphosphohydrolase 8)
- Gart (phosphoribosylglycinamide formyltransferase, phosphoribosylglycinamide synthetase, phosphoribosylaminoimidazole synthetase)
- Gda (guanine deaminase)
- Gmpr (guanosine monophosphate reductase)
- Gmps (guanosine monophosphate synthase)
- Gucy1a2 (guanylate cyclase 1 soluble subunit alpha 2)
- Gucy1b1 (guanylate cyclase 1 soluble subunit beta 1)
- Guk1 (guanylate kinase 1)
- Hprt1 (hypoxanthine phosphoribosyltransferase 1)
- Impdh1 (inosine monophosphate dehydrogenase 1)
- Itpa (inosine triphosphatase)
- Nme6 (NME/NM23 nucleoside diphosphate kinase 6)
- Nudt2 (nudix hydrolase 2)
- Nudt5 (nudix hydrolase 5)
- Paics (phosphoribosylaminoimidazole carboxylase and phosphoribosylaminoimidazolesuccinocarboxamide synthase)
- Pde10a (phosphodiesterase 10A)
- Pde4d (phosphodiesterase 4D)
- Pfas (phosphoribosylformylglycinamidine synthase)
- Pnp (purine nucleoside phosphorylase)
- Ppat (phosphoribosyl pyrophosphate amidotransferase)
- Prps1l1 (phosphoribosyl pyrophosphate synthetase 1-like 1)
- Rrm2 (ribonucleotide reductase regulatory subunit M2)
- Txn1 (thioredoxin 1)
- Xdh (xanthine dehydrogenase)

Pathway: AICA-Ribosiduria
Identifier: PW000082
